GO term: regulation of mRNA metabolic process
Species: Homo sapiens
Database: Gene Ontology annotations
Description: Any process that modulates the frequency, rate or extent of mRNA metabolic process.
Identifier: GO:1903311
Synonyms: regulation of mRNA metabolism
Parent terms: is a regulation of RNA metabolic process
Regulates: regulates mRNA metabolic process
Child terms with annotated genes: regulation of mRNA processing (136); regulation of mRNA catabolic process (318); regulation of mRNA modification (1); regulation of deadenylation-independent decapping of nuclear-transcribed mRNA (1); negative regulation of mRNA metabolic process (121); positive regulation of mRNA metabolic process (224)
Aspect: biological process
Further genes annotated only to more specific terms: 431
Evidence codes: IEA electronic annotation; NAS non-traceable author statement

Genes annotated directly (5):
- FMR1 (fragile X messenger ribonucleoprotein 1): involved in, NAS PMID:32878499
- PCBP4 (poly(rC) binding protein 4): involved in, IEA
- APOBEC1 (apolipoprotein B mRNA editing enzyme catalytic subunit 1): involved in, IEA
- FXR2 (FMR1 autosomal homolog 2): involved in, NAS PMID:32878499
- FXR1 (FMR1 autosomal homolog 1): involved in, NAS PMID:32878499

Complexes and other annotated entities (6):
- FMR1 RNA-binding homodimer: involved in, NAS PMID:32878499
- FXR1-FXR2 RNA-binding complex: involved in, NAS PMID:32878499
- FXR2 RNA-binding homodimer: involved in, NAS PMID:32878499
- FXR1 RNA-binding homodimer: involved in, NAS PMID:32878499
- FMR1-FXR2 RNA-binding complex: involved in, NAS PMID:32878499
- FMR1-FXR1 RNA-binding complex: involved in, NAS PMID:32878499
